rab gtpase binding
Homo sapiens, Harmonizome dataset GO Molecular Function Annotations 2015

Interacting selectively and non-covalently with Rab protein, any member of the Rab subfamily of the Ras superfamily of monomeric GTPases. (Gene Ontology, GO_0017137)

Link: http://amigo.geneontology.org/amigo/term/GO:0017137
Set type: molecular function

Genes (85):
ACAP2, ALS2, ALS2CL, ANKFY1, ANKRD27, ANXA2, AP1G1, AP3M1, ATP6AP1, BICD1, BICD2, BICDL1, BICDL2, C9orf72, CHM, CHML, CIMAP3, DENND5A, DMXL2, DRC4, EHD1, ERC1, EVI5, EVI5L, FER,
GDI1, GOLGA5, HACE1, HPS6, KIF16B, MICAL1, MICAL3, MICALL1, MICALL2, MLPH, MYO5A, MYO5B, MYRIP, NDRG1, NGFR, NPC1L1, NSF, OPTN, PDE6D, RAB11FIP1, RAB11FIP2, RAB11FIP3, RAB11FIP4, RAB11FIP5, RAB3GAP1,
RAB3GAP2, RAB8A, RABGAP1, RABGAP1L, RABGEF1, RABGGTA, RABGGTB, RAC1, RBSN, RGP1, RHOBTB3, RIC1, RILP, RIMS1, RIMS2, RIN3, RPH3A, RPH3AL, RUSC2, SGSM2, SGSM3, SLC6A4, SYTL1, SYTL2, SYTL3,
SYTL4, SYTL5, TBC1D20, TBC1D21, TBC1D30, TBC1D7, TMEM127, ULK1, UNC13D, USP6NL
